Set: PC(16:1(9Z)/22:4(7Z,10Z,13Z,16Z))
Species: Homo sapiens
Database: Harmonizome dataset HMDB Metabolites of Enzymes
Link: http://www.hmdb.ca/metabolites/HMDB08021
Set type: metabolite
Association: protein-metabolite associations by manual literature curation
Measurement: association by literature curation

Genes (77):
PLA2G10, LRAT, PLD2, MOGAT2, PLSCR1, SGMS1, ATP8B2, PCTP, PEBP1, ATP11A, PLD6, PCYT1B, PLA2G2F, LPCAT3, LYPLA2, LPCAT2, SCGB1A1, PLA2G6, APOA5, ATP8A2, PITPNM2, ATP11B, LYPLA1, ATP10A, ABCB4,
ATP8B1, ATP9A, PLSCR5, PITPNM3, PLA2G2C, ATP8B3, PLA2G15, PNPLA6, PLA2G2A, PLD4, PLA2G2E, LCAT, PEBP4, PLA2G5, PLA2G4F, PLA2G4B, ARFGAP1, ATP10D, LPCAT1, PLA2G4D, PLCD3, PEMT, CHPT1, PLA2G2D, PLSCR4,
PTDSS1, ATP10B, ATP8A1, PLA2G12A, PLD3, PLA2G4A, CHKA, PLB1, BDH1, CEPT1, PLD1, PLA2G3, PLSCR3, PLA2G4C, PLA2G12B, PLSCR2, PITPNM1, ATP11C, CLC, PITPNB, SGMS2, PLA2G4E, PITPNA, ATP8B4, PLTP,
PCYT1A, PLA2G1B
